Organism: Homo sapiens
Source: Enrichr library lncHUB lncRNA Co-Expression
Set type: genes whose expression correlates most with the named gene across public RNA-seq samples
Resource: https://amp.pharm.mssm.edu/lnchub/

Genes (100):
- SLC39A1 (solute carrier family 39 member 1)
- SMIM32 (small integral membrane protein 32)
- CTSK (cathepsin K)
- GPNMB (glycoprotein nmb)
- TSPAN33 (tetraspanin 33)
- SGK2 (serum/glucocorticoid regulated kinase 2)
- PTPN3 (protein tyrosine phosphatase non-receptor type 3)
- IRX6 (iroquois homeobox 6)
- GDA (guanine deaminase)
- TMEM207 (transmembrane protein 207)
- ABCB5 (ATP binding cassette subfamily B member 5)
- SLC46A3 (solute carrier family 46 member 3)
- SLC36A2 (solute carrier family 36 member 2)
- GATM (glycine amidinotransferase)
- SEPHS2 (selenophosphate synthetase 2)
- MRGPRE (MAS related GPR family member E)
- HOGA1 (4-hydroxy-2-oxoglutarate aldolase 1)
- QPRT (quinolinate phosphoribosyltransferase)
- SST (somatostatin)
- PCDHB1 (protocadherin beta 1)
- METTL27 (methyltransferase like 27)
- PDZK1IP1 (PDZK1 interacting protein 1)
- SHMT1 (serine hydroxymethyltransferase 1)
- ALDOA (aldolase, fructose-bisphosphate A)
- HHAT (hedgehog acyltransferase)
- LAMB1 (laminin subunit beta 1)
- SPMIP1 (sperm microtubule inner protein 1)
- LHCGR (luteinizing hormone/choriogonadotropin receptor)
- SLC51B (SLC51 subunit beta)
- GLS (glutaminase)
- SLC17A1 (solute carrier family 17 member 1)
- GRM8 (glutamate metabotropic receptor 8)
- SLC22A8 (solute carrier family 22 member 8)
- OGDHL (oxoglutarate dehydrogenase L)
- PDZK1 (PDZ domain containing 1)
- SUCLG1 (succinate-CoA ligase GDP/ADP-forming subunit alpha)
- TSPAN10 (tetraspanin 10)
- KCP (kielin cysteine rich BMP regulator)
- FSHR (follicle stimulating hormone receptor)
- FCAMR (Fc alpha and mu receptor)
- RAB42 (RAB42, member RAS oncogene family)
- FMO4 (flavin containing dimethylaniline monoxygenase 4)
- SLC9C2 (solute carrier family 9 member C2 (putative))
- ARHGEF28 (Rho guanine nucleotide exchange factor 28)
- GNGT1 (G protein subunit gamma transducin 1)
- RAB29 (RAB29, member RAS oncogene family)
- SULT1C4 (sulfotransferase family 1C member 4)
- RNF212B (ring finger protein 212B)
- TFPI2 (tissue factor pathway inhibitor 2)
- GPR143 (G protein-coupled receptor 143)
- CDKL1 (cyclin dependent kinase like 1)
- NOX4 (NADPH oxidase 4)
- B4GALT5 (beta-1,4-galactosyltransferase 5)
- ACSM2B (acyl-CoA synthetase medium chain family member 2B)
- F2RL1 (F2R like trypsin receptor 1)
- GNPDA1 (glucosamine-6-phosphate deaminase 1)
- OR4X2 (olfactory receptor family 4 subfamily X member 2)
- RAB40B (RAB40B, member RAS oncogene family)
- ARSB (arylsulfatase B)
- SLC10A2 (solute carrier family 10 member 2)
- ACSM2A (acyl-CoA synthetase medium chain family member 2A)
- TTLL6 (tubulin tyrosine ligase like 6)
- CYS1 (cystin 1)
- SNX29 (sorting nexin 29)
- RENBP (renin binding protein)
- SLC16A4 (solute carrier family 16 member 4)
- PLA1A (phospholipase A1 member A)
- NEFL (neurofilament light chain)
- SLC7A7 (solute carrier family 7 member 7)
- AIFM1 (apoptosis inducing factor mitochondria associated 1)
- ACOT11 (acyl-CoA thioesterase 11)
- FMO1 (flavin containing dimethylaniline monoxygenase 1)
- NMRK2 (nicotinamide riboside kinase 2)
- UGT3A1 (UDP glycosyltransferase family 3 member A1)
- CATSPERG (catsper channel auxiliary subunit gamma)
- SLC35F6 (solute carrier family 35 member F6)
- HRK (harakiri, BCL2 interacting protein)
- CLCN5 (Cl-/H+ antiporter 5)
- FAM151A (family with sequence similarity 151 member A)
- DUSP3 (dual specificity phosphatase 3)
- ABCB1 (ATP binding cassette subfamily B member 1)
- LAMA1 (laminin subunit alpha 1)
- TRIM63 (tripartite motif containing 63)
- KL (klotho)
- CYP7B1 (cytochrome P450 family 7 subfamily B member 1)
- METTL9 (methyltransferase 9, His-X-His N1(pi)-histidine)
- HS3ST2 (heparan sulfate-glucosamine 3-sulfotransferase 2)
- SPX (spexin hormone)
- CDH16 (cadherin 16)
- ERVV-2 (endogenous retrovirus group V member 2, envelope)
- AGPAT3 (1-acylglycerol-3-phosphate O-acyltransferase 3)
- MAP1LC3C (microtubule associated protein 1 light chain 3 gamma)
- BHMT2 (betaine--homocysteine S-methyltransferase 2)
- SLCO4C1 (solute carrier organic anion transporter family member 4C1)
- RHOBTB1 (Rho related BTB domain containing 1)
- NAGLU (N-acetyl-alpha-glucosaminidase)
- ERVV-1 (endogenous retrovirus group V member 1, envelope)
- GLIS1 (GLIS family zinc finger 1)
- SMTNL2 (smoothelin like 2)
- SH3PXD2B (SH3 and PX domains 2B)

Set: LINC00410
